GO term: aspartic-type endopeptidase activity
Species: Candida albicans SC5314
Database: Gene Ontology annotations
Description: Catalysis of the hydrolysis of internal, alpha-peptide bonds in a polypeptide chain by a mechanism in which a water molecule bound by the side chains of aspartic residues at the active center acts as a nucleophile.
Identifier: GO:0004190
Synonyms: aspartic endopeptidase activity
Parent terms: is a endopeptidase activity; is a aspartic-type peptidase activity
Aspect: molecular function
Evidence codes: IBA biological aspect of ancestor; IDA direct assay; IEA electronic annotation; IMP mutant phenotype; ISS sequence or structural similarity

Genes annotated directly (17):
- SAP6 (aspartyl protease SAP6): enables, IMP PMID:27624133; IDA PMID:11004559; IDA PMID:21646240; IEA; 2 more
- SAP10 (aspartyl protease SAP10): enables, IDA PMID:21097664; IDA PMID:21646240; IDA PMID:37819761; IEA; 1 more
- DDI1 (Ddi1p): enables, IBA
- SAP2 (Sap2p): enables, IDA PMID:8845753; IDA PMID:11004559; IDA PMID:9043112; IDA PMID:15997114; 6 more
- SAP30 (aspartyl protease SAP30): enables, IDA PMID:17416895; IMP PMID:17416895; IEA; IBA
- SAP9 (aspartyl protease): enables, IDA PMID:25123351; IDA PMID:21097664; IDA PMID:16269404; IDA PMID:21646240; 3 more
- SAP1 (aspartyl protease SAP1): enables, IDA PMID:11004559; IDA PMID:9043112; IDA PMID:8540363; IDA PMID:21646240; 5 more
- SAP99 (Sap99p): enables, IEA; ISS PMID:12419804; IBA
- SAP3 (aspartyl protease SAP3): enables, IDA PMID:11004559; IDA PMID:9043112; IDA PMID:21646240; IDA PMID:37819761; 3 more
- YPS7 (putative aspartic endopeptidase): enables, IMP PMID:17416895; IEA; IBA
- SAP7 (Sap7p): enables, IDA PMID:21646240; IDA PMID:22384266; IEA; ISS PMID:7984113; 1 more
- SAP5 (Sap5p): enables, IMP PMID:27624133; IDA PMID:21646240; IDA PMID:37819761; IEA; 2 more
- APR1 (proteinase A): enables, IEA; IBA
- SAP98 (Sap98p): enables, IEA; IBA
- SAP4 (Sap4p): enables, IDA PMID:21646240; IEA; ISS PMID:7907585; IBA
- CAALFM_C301670WA (uncharacterized protein): enables, IEA
- SAP8 (Sap8p): enables, IDA PMID:21646240; IEA; ISS PMID:9802014; IBA
